synapse assembly
Homo sapiens, Harmonizome dataset GO Biological Process Annotations 2025

The aggregation, arrangement and bonding together of a set of components to form a synapse. (Gene Ontology, GO_0007416)

Link: http://amigo.geneontology.org/amigo/term/GO:0007416
Set type: biological process
Association: gene-biological process associations from curated gene annotations
Measurement: association by literature curation

Genes (88):
- ACHE (acetylcholinesterase (Yt blood group))
- ADGRF1 (adhesion G protein-coupled receptor F1)
- ADGRL3 (adhesion G protein-coupled receptor L3)
- BDNF (brain derived neurotrophic factor)
- CBLN4 (cerebellin 4 precursor)
- CDH2 (cadherin 2)
- CDK5 (cyclin dependent kinase 5)
- CLSTN3 (calsyntenin 3)
- DBNL (drebrin like)
- DNER (delta/notch like EGF repeat containing)
- DNM3 (dynamin 3)
- DRD1 (dopamine receptor D1)
- DRD2 (dopamine receptor D2)
- DSCAM (DS cell adhesion molecule)
- DVL1 (dishevelled segment polarity protein 1)
- FARP1 (FERM, ARH/RhoGEF and pleckstrin domain protein 1)
- FGF13 (fibroblast growth factor 13)
- FLRT3 (fibronectin leucine rich transmembrane protein 3)
- FZD1 (frizzled class receptor 1)
- FZD5 (frizzled class receptor 5)
- FZR1 (fizzy and cell division cycle 20 related 1)
- GABRA1 (gamma-aminobutyric acid type A receptor subunit alpha1)
- GABRA2 (gamma-aminobutyric acid type A receptor subunit alpha2)
- GABRA3 (gamma-aminobutyric acid type A receptor subunit alpha3)
- GABRA4 (gamma-aminobutyric acid type A receptor subunit alpha4)
- GABRA5 (gamma-aminobutyric acid type A receptor subunit alpha5)
- GABRA6 (gamma-aminobutyric acid type A receptor subunit alpha6)
- GABRB2 (gamma-aminobutyric acid type A receptor subunit beta2)
- GABRB3 (gamma-aminobutyric acid type A receptor subunit beta3)
- GABRE (gamma-aminobutyric acid type A receptor subunit epsilon)
- GABRG1 (gamma-aminobutyric acid type A receptor subunit gamma1)
- GABRG2 (gamma-aminobutyric acid type A receptor subunit gamma2)
- GABRG3 (gamma-aminobutyric acid type A receptor subunit gamma3)
- GPM6A (glycoprotein M6A)
- GRID2 (glutamate ionotropic receptor delta type subunit 2)
- HAPLN4 (hyaluronan and proteoglycan link protein 4)
- KIRREL3 (kirre like nephrin family adhesion molecule 3)
- LGI2 (leucine rich repeat LGI family member 2)
- LRRC4 (leucine rich repeat containing 4)
- MAPT (microtubule associated protein tau)
- NLGN1 (neuroligin 1)
- NLGN2 (neuroligin 2)
- NLGN3 (neuroligin 3)
- NLGN4X (neuroligin 4 X-linked)
- NLGN4Y (neuroligin 4 Y-linked)
- NPAS4 (neuronal PAS domain protein 4)
- NRCAM (neuronal cell adhesion molecule)
- NRXN1 (neurexin 1)
- NRXN2 (neurexin 2)
- PCDHB10 (protocadherin beta 10)
- PCDHB11 (protocadherin beta 11)
- PCDHB13 (protocadherin beta 13)
- PCDHB14 (protocadherin beta 14)
- PCDHB16 (protocadherin beta 16)
- PCDHB2 (protocadherin beta 2)
- PCDHB3 (protocadherin beta 3)
- PCDHB4 (protocadherin beta 4)
- PCDHB5 (protocadherin beta 5)
- PCDHB6 (protocadherin beta 6)
- PCDHB9 (protocadherin beta 9)
- PLXNA1 (plexin A1)
- PLXNA2 (plexin A2)
- PLXNA3 (plexin A3)
- PLXNA4 (plexin A4)
- PLXNB1 (plexin B1)
- PLXNB2 (plexin B2)
- PLXNB3 (plexin B3)
- PLXNC1 (plexin C1)
- PLXND1 (plexin D1)
- POU4F1 (POU class 4 homeobox 1)
- PTEN (phosphatase and tensin homolog)
- PTPRD (protein tyrosine phosphatase receptor type D)
- RAB29 (RAB29, member RAS oncogene family)
- RYK (receptor like tyrosine kinase)
- SDK1 (sidekick cell adhesion molecule 1)
- SDK2 (sidekick cell adhesion molecule 2)
- SHANK2 (SH3 and multiple ankyrin repeat domains 2)
- SHANK3 (SH3 and multiple ankyrin repeat domains 3)
- SLITRK1 (SLIT and NTRK like family member 1)
- SLITRK6 (SLIT and NTRK like family member 6)
- SPOCK2 (SPARC (osteonectin), cwcv and kazal like domains proteoglycan 2)
- SRGAP2 (SLIT-ROBO Rho GTPase activating protein 2)
- SRGAP2C (SLIT-ROBO Rho GTPase activating protein 2C)
- VSIG10 (V-set and immunoglobulin domain containing 10)
- WNT3A (Wnt family member 3A)
- WNT5A (Wnt family member 5A)
- WNT7A (Wnt family member 7A)
- ZDHHC2 (zDHHC palmitoyltransferase 2)
